# regulation of conjugation with cellular fusion

Organism: Nakaseomyces glabratus CBS 138
Source: Gene Ontology annotations
Aspect: biological process
Evidence codes: IEA electronic annotation

Any process that modulates the rate or frequency of conjugation with cellular fusion.

Genes annotated directly (3):
- CAGL0M11968g: acts upstream of or within, IEA
- RAS1 (Ras family GTPase RAS1): acts upstream of or within, IEA
- CAGL0M05357g: acts upstream of or within, IEA

Further genes annotated to more specific terms (25):
RIM15, BMH1(B), CAGL0K09790g, STE2, CAGL0H07535g, SKN7, CAGL0M13409g, CAGL0C01419g, CAGL0F09075g, CAGL0D03168g, ASC1, GCN5, CAGL0K06699g, HOG1, CAGL0G09020g, YPK2, CAGL0I05390g, CAGL0F05269g, SPT8, PPH21, CAGL0I08195g, CAGL0B03509g, CAGL0L06182g, STE11, CAGL0F00495g

Identifier: GO:0031137
Parent terms: is a regulation of reproductive process
Regulates: regulates conjugation with cellular fusion
Child terms with annotated genes: negative regulation of conjugation with cellular fusion (15); positive regulation of conjugation with cellular fusion (13)
